Compound: WAY-335431
Species: Homo sapiens
Database: Probes & Drugs

Targets (5):
- HSD17B10 (hydroxysteroid 17-beta dehydrogenase 10): biochemical pActivity 4.5
- CRHBP (corticotropin releasing hormone binding protein): biochemical pActivity 4.35
- MEN1 (menin 1): biochemical pActivity 4.85
- CRHR2 (corticotropin releasing hormone receptor 2): biochemical pActivity 4.35
- KMT2A (lysine methyltransferase 2A): biochemical pActivity 4.85
